Transcription factor: ZFP30 (ZFP30 zinc finger protein)
Species: Homo sapiens
Database: ChEA3, Enrichr query co-occurrence library
Content: the 300 genes that most often appear with the factor in gene lists submitted for enrichment analysis

Co-occurring genes (299):
EGR1, NCOA3, BHLHE40, LRIG1, FZD9, HOOK2, PDPK1, DLEC1, ZNF260, FOS, SERPINB8, FADS1, ID3, DDIT4, SOX4, CADPS2, AURKB, HOOK1, DDR2, PIGU, CELSR1, HECA, CTDSP2, THBS1, PCDHB16,
PRNP, TXNIP, CCN2, PLPPR3, ITM2C, GC, FGFR1, DPYSL2, CHD6, FANCA, PXDN, MRTFA, FEM1C, CYP1B1, PIK3R1, EFNA2, NFIB, ALCAM, VEGFA, ID2, VSIG2, GNPDA1, SMIM29, PKN1, PTP4A3,
HHAT, KLHL24, POLR1B, EPHA4, PBX1, DUSP6, EFNB2, POLR2D, POLR1G, ARID5B, ID1, CCNG2, ENAH, MEIS2, HOOK3, TCF7L2, KDM5B, ZFP14, F2R, ABCA1, NR2F2, SSBP2, DPYSL3, DHRS3, TINAGL1,
CXCL10, ANK1, GDF15, ITGA6, MAFB, ZFP82, ENC1, PDCD4, NREP, ANK3, EGR2, JUNB, SOCS2, ZFP36L1, ARRDC3, ARL4C, ZNF292, BCL11A, PGF, CDKN1A, JUN, HBEGF, KLF4, ADAMTS1, CITED2,
MLF2, DUSP4, COLEC11, MEST, LGALSL, SESN3, SGK1, NR2F1, AHNAK, ZFHX3, ZFP90, PHLDA1, CPM, KLF12, LMO7, TGFB2, RGS2, ZBTB10, MELTF, CAMK2N1, FOSL2, TSC22D3, VCAN, BTG2, CCND1,
SOX9, NR1D2, CXCR4, CACNA1A, SESN1, EMP1, POPDC1, LIFR, CCN1, CHEK2, ID4, GATD3, GADD45B, RORA, ZEB1, ADD3, ZKSCAN1, KIF5C, SYT11, GADD45A, ARRDC4, MTUS1, MYC, PGAP1, ATF3,
RND3, CA2, CTSC, KLF6, NFIA, TRAF3, DUSP12, SALL2, SATB1, IER3, KLF9, BCL2, LPAR1, FOSB, PMAIP1, NUAK1, BMP4, KIF21A, PRICKLE1, NPPC, LHFPL6, CCND2, OSER1, SLC38A2, ZNF566,
RRAGD, DMTF1, NRP1, LGALS3BP, GNB4, PIK3R3, TCEA3, WNT5A, CADM1, BCL6, BACH2, KLF7, FLNB, ROBO1, LCOR, PRKCSH, PRKD2, CXXC1, ADM, XK, AKAP12, NEDD9, JAG1, GDPD1, SOAT2,
NRIP1, TRIM2, RUNX1T1, CDK6, INSIG1, KLF2, NT5E, EDNRB, MAP1B, VLDLR, PDE4DIP, SLC7A11, IGF1R, FAT1, RNF144A, PPARGC1A, HSPB1, NCALD, FZD7, PPP1R9A, TUBB2A, H1-0, TIAM1, FHL2, TRIB3,
PLPP3, GJD3, IFIT3, PPP1R3C, ARHGAP42, EGLN3, PLK2, LPIN1, MYO1B, PKIA, STMN1, CDKN1B, MMP2, ABCB1, MXI1, PCMTD2, SERPINE2, STAT1, HNRNPU, ZMAT3, ZNF462, TMPO, GRB10, XAF1, TSC22D1,
CDH2, EFNA1, MYH10, IGFBP3, SOX11, MTSS1, TTC3, KAZALD1, ARHGAP29, CXADR, CRIM1, NABP1, COL5A1, FBN1, ZBTB16, DIXDC1, TRIB1, SETBP1, GPAM, IRS1, PFKFB3, NBEA, PDGFA, TPM1, KLF10,
NFKBIZ, EMP2, FHOD3, DNPEP, AKT3, VIM, MLLT3, KIF3A, SPARC, ATXN1, MEF2C, SHISA2, DDAH2, IKZF2, SLC40A1, IGFBP5, GEM, ITPR1, KBTBD11, MAF, TNFAIP3, IL6ST, IGFBP4, ATP1B1
